# clathrin coat assembly

Organism: Nakaseomyces glabratus CBS 138
Source: Gene Ontology annotations
Aspect: biological process
Evidence codes: IEA electronic annotation

The process that results in the assembly of clathrin triskelia into the ordered structure known as a clathrin cage.

Genes annotated directly (2):
- CAGL0F08063g: acts upstream of or within, IEA
- CAGL0I02156g: acts upstream of or within, IEA

Identifier: GO:0048268
Synonyms: clathrin cage assembly
Parent terms: is a protein-containing complex assembly
